Organism: Caenorhabditis elegans
Source: WormCat

Genes (5):
- dlg-1 (Disks large homolog 1)
- F23C8.13 (PDZ domain-containing protein)
- lin-2 (Protein lin-2)
- magu-4 (PDZ domain-containing protein)
- mics-1 (Mitochondrial scaffolding protein 1;PDZ domain-containing protein)

Category: Signaling: MAGUK
